short-chain fatty acid transport
Rattus norvegicus, Gene Ontology annotations

The directed movement of short-chain fatty acids into, out of or within a cell, or between cells, by means of some agent such as a transporter or pore. A short-chain fatty acid has an aliphatic tail containing fewer than 6 carbons.

Identifier: GO:0015912
Parent terms: is a fatty acid transport
Child terms with annotated genes: short-chain fatty acid transmembrane transport (2)
Aspect: biological process
Evidence codes: ISO sequence orthology

Genes annotated directly (3):
- Cd36l1 (CD36 molecule like 1): involved in, ISO
- LOC134486712 (platelet glycoprotein 4-like): involved in, ISO
- Cd36 (CD36 molecule): involved in, ISO

Further genes annotated to more specific terms (2):
Slc22a30, Slc5a8
